Structure: posterior pro-rhombomere neural crest
Species: Mus musculus
Database: Alliance of Genome Resources curated wild-type expression
Identifier: EMAPA:16160
Parent terms: is a future hindbrain neural crest; part of posterior pro-rhombomere neural fold
Aspect: anatomical structure

Genes expressed here (1):
- Crabp1 (cellular retinoic acid binding protein I): (TS13, RNA in situ) PMID:1333403
